# Abl (ABL proto-oncogene 1, non-receptor tyrosine kinase)

Organism: Homo sapiens
Source: KEA3, NetworKIN library
Content: substrates predicted by NetworKIN

Predicted substrates (174):
BCL2, EPHA7, NEDD9, ZAP70, LCK, RAD52, GAB2, PSTPIP1, LYN, ROS1, EPHA3, YES1, FLT1, PIK3R1, SORBS3, EPHB6, TEC, CDK2, SIN3A, FIP1L1, WAS, CYFIP1, MAPK14, ABL2, SPRY2,
DDB1, CDK5, KIT, PCNA, CASP9, EPHB3, INPP5D, GRAP2, SPTA1, SOS2, STAT5B, SIVA1, IKZF1, WASF1, EPHA6, BLK, CRKL, RASA1, PAX5, NUMB, ETV6, BCR, TCF3, MIXL1, EPHA4,
TP63, CDC42, RAD9A, C3, EPHB4, MPZL1, DOK3, MTOR, JAK2, TERT, NTRK1, WASL, VAV3, EGF, ACTA1, SHC4, TLN2, SYK, DENND2B, CLSPN, MAPK11, ATR, ESR2, CCNA2, RB1,
RAC2, STAT5A, LCP2, SRC, SHE, FGR, JUP, ARHGEF7, JAK1, MAPK12, TOPBP1, EPHA8, NCOA3, CDKN1B, FOS, CTNND2, MAP4K5, PAG1, NTRK3, GRB2, POLR2A, ESR1, CDH2, PRKCD, PPP1R1B,
PRKD1, CDK16, GRB10, EPS8, SPAG9, NGFR, VAV1, ATP6V0A2, EP300, CBLC, SOS1, MAGEC2, NUP160, EPHA2, JUN, XRCC6, PLSCR1, DEK, GOLGA4, PTPN18, PXN, PTPN12, ABI1, ZDHHC16, YWHAZ,
CAP1, BNIP2, PLCG2, EPHA1, NCK1, TRAF6, CBLB, APP, RAD51, EPHA5, NUP214, DOK2, SFN, CDH10, DOK1, CAT, DCC, SORBS1, CD19, EFNB1, CTNNB1, BTK, MICAL1, SHC2, MAP2K6,
PTPN1, SHC3, FYN, PAK2, PRKDC, BCAR1, EPHB1, WASF2, RIN1, FCGR2A, CAV1, YWHAG, INPPL1, NEO1, TP73, EVPL, AC068353.1, CBL, CLASP1, CTNNA1, CRK, YWHAH, TJP1, PTCH1
